Transcription factor: WRKY45 (AT3G01970) (part 1 of 3)
Species: Arabidopsis thaliana
Database: AGRIS AtRegNet

DAP-seq targets, PMID 27203113 (7753):
ORP4A, cPT1, AT1G51810, PME31, AT1G11950, CBL5, LBD41, AT4G27740, PHF1, CRK24, GAD4, HSI2, HCF136, AT1G58225, HA2, TBL2, AT5G11830, RFC3, CRF3, AT3G42796, AT2G30820, AT5G05090, AT2G02061, SIP2;1, AT5G46490,
AT1G12030, AT5G58280, AT3G27327, AT1G59710, AT1G48980, PAB1, DRIP1, CRK14, bZIP70, EXPA4, AT5G49560, AT1G31760, AT3G49950, AT1G56310, AT1G12630, AT1G47860, AT1G23270, AT4G01328, AT5G13210, UGT71D1, EP1, AT3G61763, SYP121, AT1G05650, AT5G62560,
AT1G47940, AT5G63020, TGA1, IAA28, AT5G44572, AGP16, AT1G78995, AT5G34854, MVP1, AT5G27760, AT2G19130, AT1G69818, AT5G03320, AT2G24620, AT5G59190, AT2G26360, AT3G48570, MAPKKK14, AT3G21620, AT2G26050, AT5G35540, AT4G11550, GAPB, AT5G43000, AT3G48440,
AT4G19970, IP5PII, AT4G25680, AT4G26483, GDU3, KAN, TTA1, AT2G40400, PLL2, AT2G34330, AT5G65480, AT4G23440, AT5G57000, PRR7, PES2, AT5G66455, PP2-B6, AT4G34170, AT1G63660, PG1, AT5G20060, AT4G16190, AT1G23830, AT2G44820, TOR,
AT5G41100, PIRL3, AT1G03260, AT1G11160, RBE, AT1G32160, AT1G07200, MIOX2, PUB18, AT1G53350, AT3G53820, AT3G02630, CYP705A6, AT1G43980, AT1G24733, AT4G28360, AT1G18680, WRKY19, AT5G27238, IDL1, AT2G25410, AT4G02370, CER2, CRF1, AT1G22651,
AT5G62350, AT1G10140, AT3G52520, CPK29, AT1G71695, AT3G54190, AT1G69980, AT1G72220, AT4G36210, GulLO2, MC2, AT4G04985, AT5G58595, AT1G58130, MDHAR, AT3G57320, RGP1, CSLA02, AT3G17090, GRXC2, SULTR3;5, AT5G23160, GATA27, AT1G76610, WRKY30,
AT3G44100, AT1G26690, AT2G01818, CYP71A19, AT5G65676, DDI1, AT3G12977, AT5G66340, WRKY7, AT1G15400, CYP71B36, AT4G13495, AT3G16750, AT1G59740, AT2G24130, AT1G29010, STS, sks3, AT1G69526, AT3G45242, AT1G53366, SZF1, AT3G61035, AT3G12040, NP2,
ATPC2, AT4G13230, SEC14, AT5G41860, BGAL1, ABCA7, AT1G49230, GSR2, CLASP, AT3G50620, AT2G46662, DOF4.5, AT1G62660, AT1G36940, AT2G13146, AT3G32023, PAPS2, SAG20, ACA9, AT1G77520, AT5G06740, AT5G59260, PAP1, NIP4;2, AT5G59360,
AT1G24650, AT2G42320, AT2G40955, PSK3, AT3G28400, AT1G02550, AT5G63168, TRFL10, RR21, AT1G10745, TIP1, AT5G46960, AT3G26910, AT2G18570, AT5G24316, AT1G29250, WLIM2b, AT1G22190, WNK3, AT2G23520, TET14, GH9B16, AT3G29580, PDE149, AT5G02550,
AT1G76070, WRKY51, AT3G60540, AT2G23900, ASG7, OEP80, AT2G05970, AT1G75640, SULTR1;2, AT2G18010, SPL1, AT1G70505, AT1G31520, AT4G12065, WRKY72, MAKR6, AT5G14330, AT2G39640, AT5G52890, GCT, AT2G07480, AGL71, AT1G78840, SDE5, MYB79,
AT5G45580, AT2G20740, AT4G30010, AT3G53342, PUB17, AT5G35736, AT4G30490, RABA2D, ZIP9, CLT2, AT3G55735, AT1G49790, SRC2, AT5G61330, AT3G05755, AT4G13620, SRS7, AT3G09760, DFL1, DSPTP1, AT3G43352, 4CL3, MIR778, AT1G53635, FLA5,
AT2G19060, AT5G45350, AT3G50300, XYL1, ACC1, AT4G39580, ADC1, MIF1, AT4G28900, AT1G45180, AT2G19960, OPR2, AT1G52780, AT5G55132, AT1G28510, AT1G32280, SUMO3, UGP1, AT5G24180, ELF4-L1, IQD6, AT2G44380, AT1G18485, AT3G45410, AT2G05760,
ROPGEF5, AT1G64355, FAB1D, AT4G33830, PUM6, FRA1, AT2G18420, RIF10, OLEO3, AT1G69520, AT5G10660, HAP8, AT2G24255, AT3G04854, AT4G02940, AT4G11385, EXPA9, AT5G45180, AT3G12030, AT4G00090, NUDX13, CSN5A, AT1G65120, AT3G45790, DML2,
AT4G37030, IDD4, AT3G43826, MYB43, AT4G27640, SHV3, AAO3, AT1G64910, AT3G03845, AT1G21150, CYP83A1, EXO70H5, AT1G75530, AT2G32870, AT5G43960, PKDM7D, AT3G01880, NGA4, AT2G28970, RLP52, AT2G32000, AT1G11593, AT4G12990, LTI65, AT5G28570,
AT2G06985, CGLD27, AT3G12915, AT5G37072, HXK2, AT5G20200, bZIP4, TCP20, MAP1B, RSH3, NAC048, ELF4-L2, AT3G12910, AT3G50590, AT1G61440, AT2G21850, AT3G11810, AT5G16110, AT3G58920, OBP2, AT5G61670, AT1G10090, AT4G22280, AT3G22800, RRS1,
AT3G05640, PHB, SAD1, BZO2H3, AT3G57100, EMB2654, AT3G27997, AT4G23490, PTR2, NAR1, AT1G21330, AT2G25735, ChiC, AT1G49900, AT5G60615, PSAD-2, AT2G45920, CML43, LINC4, FKD1, AT4G31441, AT1G13550, SCRL21, AT5G17960, CNBT1,
AT5G07820, MIR839, KCS3, GATA5, MPK19, AT5G40080, EDA10, SGT1A, AT1G64185, AT3G09385, AT5G37795, AT3G25870, AT3G46760, CYP71B21, AT3G03930, AT4G03920, E1 ALPHA, AT3G46360, AT1G27330, AT1G04720, AT5G22990, LCR47, AT3G42910, AT5G44720, AT2G33420,
AQI, AT2G02795, IRX15-L, AT5G58210, CYP705A13, EMB1290, AT5G18420, AT1G55550, NAC001, LOX2, AT4G11290, AT3G49130, AT4G02540, LOX3, LCR40, CRK3, AT2G02770, SAC52, AT5G58412, IRX12, AT1G36660, AT2G19440, AT5G06520, AT3G44400, AT4G35987,
ASL1, DUF6, AT5G12340, CLE6, AT3G22072, AT5G08650, AT1G67910, AT1G62010, ARF17, AT2G37730, AT5G18550, AT3G56060, CLE1, TT7, CBF1, TBL10, GATA16, AT5G35370, AT4G31660, EMB2816, AT3G22150, LBD5, AT2G23700, AT2G33360, AT1G76770,
PLP6, MPK4, AT3G46170, HAT9, LAC10, AT3G01960, AT1G11620, AT3G46680, AT5G01320, UGT78D2, HMGB5, AT2G43141, CYP71B3, ATSDI1, AT1G70782, PERK2, AT3G47830, AT3G60920, PAO5, CP1, RPA70D, NCED5, emb1345, AT5G09672, MS2,
SULTR4;1, AT2G24160, AT2G37540, AT2G27430, WRKY50, AT1G11210, AT1G27752, ATGLR1.2, AZI1, AT1G26420, AGP22, AT1G05170, GL22, FCLY, AT5G44585, ESE2, FH8, ATSYP24, AT1G63220, RD22, RIPK, AGC2-1, AT5G28491, LECRKA4.1, AGP5,
AT2G31290, AT5G13560, AT5G60580, GRP-3, VHA-A3, MLO7, AT3G60940, GLIP2, AT1G01980, RbcX1, AT5G44840, AT3G51950, PCS2, ADF5, AT5G23510, AT4G16040, SAE2, AT1G29650, AT1G66553, BIR1, AT3G09330, SADHU5-2, CRCK1, CEN2, AT5G05450,
AT2G13280, AT1G55840, AT3G13610, PRP40B, NDL2, PYD2, AT2G41760, AT5G03100, SPPL5, PHT1;4, AT3G02242, AT5G37270, ADNT1, AT2G44210, AT1G03210, SRFR1, GER2, AT2G25280, MYB23, MYB121, bZIP23, HUB2, TMN7, AT5G35930, AT3G22160,
AT3G21290, EMB2799, MOT1, AT4G37250, AT5G42210, BEE1, AT2G36040, AT4G12750, AT3G20920, AT4G01670, AVA-P4, TMKL1, AT2G41945, AT4G01515, CYP705A25, AT1G12760, GTE2, CHX17, SEC, AT3G53250, AT4G17590, CAT8, AT2G43230, AT5G04267, Cand6,
PG2, AT1G27930, AT2G20110, EMB975, AT3G27350, AT5G47600, AT1G59850, SWEETIE, UCP5, UTr7, AT3G45080, AT4G08230, AT2G16592, AT3G48237, AT1G28840, WAKL5, CYP71B8, CER9, AT2G34400, G-TMT, CYP83B1, FH19, AHP1, AT5G51220, NRPD2B,
AT4G33920, AT5G25100, AT3G02790, TET4, KAT3, AT4G34588, MC5, SBT4.13, HAT22, HSF4, ET2, PKR2, PCK2, ACD6, AT2G35250, AT3G03290, LCR12, CYP82C4, AT5G52815, MED6, AT2G11950, ATVPS33, RTFL8, MIR157a, AT1G70430,
SK 11, RK1, AT3G56550, AT5G59700, YLS5, AGP4, AT5G14030, PAP5, PHT1;9, ATSAC1B, AT2G04860, AT5G10460, AT4G16670, DREB26, PERK10, AT3G20610, AT5G50760, AT5G18590, AT1G35710, MYB10, AT1G62421, NRT2.3, AT3G04840, AT3G17830, AT5G13917,
BGAL16, UVH1, TGA9, AT3G14240, AT4G17840, AT4G29260, AT5G52530, FASS, PIE1, AT1G18270, AT3G22020, AT1G47813, AT3G46730, AT4G01460, AT2G40745, PMSR2, MIR168a, AT2G30020, AT4G32140, AT4G29905, AT4G23760, CHR1, VSR6, PAL1, AT4G22840,
PYK10, emb2738, AT3G58580, AT3G17110, AT5G64735, AT1G60110, AT4G06599, AGD8, AT4G00810, AT4G06538, AT5G60310, AT1G61910, AT4G28080, AT2G13125, AT5G36297, VPS35C, AGO7, RPP4, EMB3137, AT4G19160, BSK9, AGK2, AT1G67700, AT5G35601, ATPXG2,
AT1G26380, AT3G61160, U6-1, AT1G06135, AT5G57210, AT5G07620, OFP15, AT5G03110, AT4G27220, AT2G29340, ARIA, ABCG4, GPAT7, AT3G02700, AT3G62840, GATL3, OASA2, AT3G02610, AT1G12010, AT4G04190, AT1G66345, AT3G22410, AREB3, RBP47C, AT1G63070,
ZIGA4, AT3G32980, AT1G28720, AT2G33760, AT5G37030, AT3G20260, AT1G73400, AT5G19050, CYCD6;1, AT1G61600, AT3G27240, AT3G28850, AT3G10430, AK-HSDH II, CLE44, AT1G55270, AT5G07360, D27, RBP47A, AT1G07280, AT4G06750, AT3G26020, SNL4, AT1G10417, MSH3,
TRE1, CPZ, RGF1, AT4G18950, BGAL17, CCR1, GSTU10, AT1G65850, MAP65-5, SRO5, AT1G76405, AT1G36650, AT1G50575, AT2G43150, AT5G63990, LPPepsilon1, CRF5, MRLK, EXO70A3, NF-YA3, AT5G62460, CAD1, AT1G21327, SPL2, RTV1,
PSI-P, AT3G25600, AT5G36080, CAM9, AT1G50220, AT2G15060, AT5G47445, AT4G09584, AT3G02430, AT5G12880, NANA, PGIP1, AT1G09510, AT2G33170, AT5G03775, PTAC18, AP4.3A, DPA4, AT4G39780, TRANS11, RALFL22, AT1G76330, RBL6, CRLK2, AT5G27095,
AT2G40995, AT4G12423, AT1G76370, AT3G50900, CYP71B23, AKN2, AT4G03824, AT1G36150, AT4G39270, AT2G39430, AT5G47050, AT1G17147, AT1G33600, ENT4, WIH2, AT1G77790, GAD2, AT1G66910, AT1G61105, HO4, AT2G41225, AT2G24600, AT1G19390, CST, AT4G27270,
AT3G13175, YUC5, ROPGAP3, AT4G38940, PLC8, AT2G16760, AT1G20970, AT3G01060, AT1G52060, GRP2B, AT4G11950, AT1G13310, AT3G28580, NAC061, AT3G60790, TRM4, AT1G02740, AT5G25422, PMAT1, AT4G15740, DCP5, AT3G52120, AT1G51850, AT3G13560, AT1G66930,
LOX5, NS1, AT3G62120, NF-YA2, UBC10, AT5G61495, AT4G10730, AT1G12423, BSK7, AT5G35910, MKK2, PP2-A13, RBP31, AT5G43240, CSLA11, GH9C3, CYP705A15, CPK31, RLP35, AT3G18280, AT2G15760, AT4G22592, AT2G11135, AT5G60250, AT3G19025,
AT1G70420, XLG3, IPS1, HDA9, AT1G78860, AT5G16700, AT4G01210, AT4G34150, AT4G32915, AT3G10020, AT4G25672, AT3G06125, AT3G57480, AT2G19150, AT5G16950, BZIP60, EHD2, AT5G42690, AT3G30733, CYP708A2, AT4G11000, SWEET2, AT1G10300, NPC5, AT3G13403,
CYP96A13, EXO70B1, PROPEP6, CRCK3, AT1G37037, WRKY41, AT5G41680, CRK11, HRB1, AT4G34065, CYP96A4, AT5G47300, ISA1, smB, AT1G04490, AT3G25990, AT3G23245, EER4, AT5G11310, AT5G54170, SHS1, AT2G23200, ASG5, AT5G28545, MKK3,
AT1G23000, AT4G22800, AT2G06025, AT4G22580, AT1G65150, SEN1, SPS1F, DRB5, NRT2.6, AT5G40540, AT4G19645, AT5G47690, AT1G07940, AT5G13980, AT5G47860, ABCG33, AT3G59880, ZFHD1, RGF8, FTSH8, AT5G42440, AT2G33900, AT2G44578, FRK1, NRPA1,
AT4G06477, WRR4, AT1G63480, PI-4KBETA2, AT5G35023, DEG8, AT4G09950, AT4G35985, AT2G44200, AT3G46616, ABCG12, MPK6, B120, AT1G52910, ACLA-3, AT1G76530, AGP6, BBM, CAX2, OBP4, AT3G51750, MYB3R-3, GA3OX3, ARABIDILLO-1, MYB109,
HMGS, AT4G34103, AT3G59765, BIP2, AT2G09860, COX19-2, AT1G66235, AT4G00070, PREP2, AT5G38710, AT2G30150, AT5G08110, AT2G27660, PP2C5, SBT5.4, IPK1, AT2G46690, AT3G49630, AT2G36680, AT5G14210, AT1G55980, AT2G01023, AT2G25720, EMB3147, AT4G02410,
UGT76E2, HIR2, AT1G23720, MUM2, AT1G36350, EMB2795, MYB98, AT4G34500, PGGT-I, Cpn60beta3, AT1G49100, AT1G80120, AT1G11572, AFP3, CYP705A9, AT5G51795, AT2G16220, AT1G60075, AT3G57350, AT5G13950, AT5G37470, AT4G01516, APX6, BGLU27, AT1G44542,
EIN3, AT5G09880, AT4G08360, CLE43, AT2G40270, TAG1, AT1G08440, AGL104, AT3G14740, emb1513, CSTF77, AT1G21300, AT5G49540, SAP7, AT5G49770, HIPP25, AT4G29390, AT1G03457, AT3G50610, WAKL6, EMB3142, PUB13, AT1G02391, AT1G45015, TUA4,
HR3, AT5G19970, AT2G11150, AT1G15890, AT1G62320, UPI, SMT2, AT4G20470, UMAMIT39-psi, FD3, AT1G66855, AT3G09735, RID3, RTL2, AT1G68340, NIMIN-2, AT4G33180, CRK31, AT2G43620, ATMIN7, AT5G44565, AT4G39838, AT5G22930, AT3G09930, AT3G27420,
PC-MYB1, AT4G15030, BGLU1, AT5G13030, LYK5, RPS2, AT4G12650, AT4G17940, AGO5, FDM4, PDLP2, AT5G35334, AT5G53050, AT1G05790, AT2G34000, AT3G13228, JAC1, RLP53, TFL1, AT5G51105, AT2G27315, BPEp, AT1G25570, CK1, AT4G36860,
AT4G02650, CAT3, SD2-5, AT5G53910, AT3G13820, AT1G80200, HCF101, HAOX1, AT4G35110, NGA3, ENODL17, RALFL30, AT1G57906, AT4G13580, CHX16, AT5G13810, AT1G05575, MYB57, LSU1, AT3G53600, AT5G24600, AT1G67050, AT1G11220, DWF1, AT1G12890,
AT2G03470, AT3G29000, AGO6, AT5G06700, AT3G44330, HSFA7A, LHCB2.2, AT3G48140, AT3G05730, AT5G10278, AT5G53080, LDOX, P5CS2, AT3G53775, AT4G25370, BPS3, AT5G52410, TCX2, AT2G44770, AT3G57160, LBD13, CRK34, CCX4, AT4G23470, WRKY31,
RLP14, MUB2, AT5G66250, AT4G17700, AT1G26773, SPA3, AT3G33058, BFT, UPS5, AT4G37900, XIC, AT4G28703, AT1G28790, AT3G59180, AT5G13440, AT1G30540, THE1, AT1G30700, SHB, AT4G39830, AT2G42955, LAF3, emb1997, LBD31, AT2G17525,
AT4G38030, AT5G50860, OASB, AT2G37510, MIR169e, AT3G01472, PTB1, AT1G14205, AT1G07650, AT5G56452, GORK, AT1G11920, CDT1B, AS2, CIPK21, AT1G34050, RR10, AT5G26220, CHR5, AT2G31740, AT4G28706, RPS4, RPL23AA, AT5G11500, AT3G46190,
AT3G48640, NiaP, AT2G26100, AT1G43895, AT3G17070, AT2G38250, AT3G45180, AT4G09870, TIFY8, GRP19, ZF2, AT4G16400, STI, AT5G22560, MIR863, AT4G19360, TPD1, AT3G56160, AT1G52800, NGA1, ARAD2, AT3G63233, AT1G11050, EIF4E, OPCL1,
AT2G24280, PEN1, AT5G59410, MIR845a, AT1G32700, AT1G62370, AT2G33847, AT1G70450, REP, BME3, EXPA15, AT2G24693, AT2G41550, SIP3, TBL21, AT5G48900, DIC2, AT5G34920, AT5G54710, AT5G65220, GSTU15, LBD9, TRY, AT5G23650, MYB4,
AT3G05725, AT1G69890, AT3G19800, AT3G16060, AT1G29870, AT4G08280, PYD1, AT2G13431, AT1G28307, HTB9, AT1G68470, EXPA6, EXL6, LEA3, MSRB7, FAH1, AT4G04990, LAC5, RKP, AT1G15670, AT5G37790, AT3G06950, AT1G23350, AT1G10490, ADT1,
AT4G03370, SDH1-2, AT1G15480, CDPK6, AT3G10290, AT3G45260, AT3G28710, ABCG34, AT3G46110, AtRZ-1b, WRKY8, VIP3, AT3G49270, AT1G16510, PUR ALPHA-1, AT2G42360, GRX480, PHL1, AT5G55660, AT5G66590, AT1G55700, ZIP5, TAS1C, AT4G17690, AT3G47580,
SRO1, XIH, AT3G06665, AT4G32960, TRM21, 4CL5, PP2-A7, AT1G20135, GLIP4, AT2G02630, NP1, AT1G79570, AT3G13525, CERK1, SP1L3, AT5G21280, AT2G19920, AT2G33970, AT3G04330, CYP705A12, AT5G27705, CYP86A7, AT4G03923, AT5G42930, AT1G23590,
AT4G31960, SYTD, SAG101, AT5G67410, AT3G63095, AT1G52930, AT2G07155, AT3G26930, AT3G16940, AT3G52748, AT3G18790, AT5G36240, FTSZ2-2, FLA18, CYP96A1, AT3G04721, AT3G13590, AT2G36650, AT1G48220, AT5G49120, AT3G03000, KT2/3, AT3G07500, SRS3, AT1G13670,
AT4G25020, AT2G17930, AT5G50030, AT5G06540, SUC2, AT1G32570, AT3G28630, AT3G57280, AT4G28260, AT5G39995, AT3G58770, TY1, AT5G38990, AT5G51160, ELF4-L4, KAC1, AT4G03945, AT5G47430, AT4G20920, AT2G16385, AT5G37750, AT5G60350, RecQl3, AT1G07480, CHL-CPN10,
AT2G42980, AT5G48460, AT1G76140, BBD1, AT5G10695, AT5G25970, MAPKKK16, AT5G54620, AT2G33845, AT4G26550, AT5G21080, MIR166b, CARA, AT3G22845, AT3G43250, AT2G04115, RLP11, HA6, LEW1, AT3G02315, AT4G00955, ELF6, SLK1, RABC2b, AT3G07340,
AT1G30350, AT4G03440, AT5G19175, ASML2, ZIF1, RAP2.9, TEJ, LCR84, HCF152, PRN, AT3G02420, LBD24, AT1G36700, ZFP5, APRL5, ARR9, AT2G22530, ATB' GAMMA, AT5G60760, AT1G22570, AT3G17230, AT5G50000, SDG16, TTN7, AT2G20562,
OEP16-1, AT3G45420, BT2, AT1G65500, ACO3, ABCC13, AT4G25160, AT4G27654, AT1G11145, AT2G04260, MYB64, AT1G04030, SRD2, PKp3, BIN2, AT1G76600, AT5G56980, AT5G37474, AT5G02920, AT3G55940, CBSX4, APR1, AT2G42110, MIR447b, AT2G20100,
UPS1, AT1G08910, SAP10, UPB1, AT1G11110, AT5G23850, AT5G34852, ACHT5, ATCSLA09, KAPP, HAC4, AT1G21326, GLR2, AT3G17850, AT1G61960, AT2G22510, AT1G14460, AT4G32630, AT3G05550, AT1G51350, AT3G17250, EDA21, AGP11, MRPL11, AT4G39560,
VAMP723, AT2G11880, AT2G34210, PP2-B5, AT4G01700, AAP6, AZG2, CPC, KINESIN-12B, RAD54, AT1G36130, AT1G74790, Tic32-IVa, LOG2, AT1G13485, BETA-VPE, EIL3, AT1G06030, ABCG21, AT1G06540, AT3G17740, AT1G04790, REV, SYP32, AT2G34655,
XI-I, ATAF2, NUC, AT4G08780, AT4G00165, IDL3, MYB45, AT1G25530, AT1G61900, PERK6, NRPD7, RPN1A, AT4G37690, HB34, AT4G06617, IRT1, AT4G32378, AT1G55830, scpl20, AT1G03610, AT3G12100, AT1G59660, AT1G75290, AT1G28390, SPD1,
WNK7, AT4G14190, AT5G43570, AT5G53990, CAF1b, AT3G62499, AT5G24580, AT2G47720, AT3G06180, AT5G10150, DUR3, MYB42, CYP705A22, AT5G67411, EDA31, AT5G56350, MYB61, LIG6, IIL1, UGT75B1, AT5G35339, AT1G73160, XBAT31, AT5G67620, ROPGEF2,
AT1G56080, AT5G57820, AT4G31280, LBD16, XRCC4, AT2G05635, CLE27, ARFD1A, PRAF1, AT4G30640, NTMC2T4, AT1G10455, IAA8, AT2G41950, AT4G04960, KUP10, AT5G66910, PP2-A8, SYP131, AT5G04760, AT2G03850, AT1G52120, AT2G29010, AT2G28270, HIPL2,
AT3G55677, LEJ1, AT1G23100, AT5G53570, AT2G17556, AT3G25590, AT5G41670, LOG1, AT3G47800, AT1G61460, AT2G39160, LCR29, AT2G47150, WRKY40, AT3G61840, KU80, TCP8, AT2G25482, AT2G26030, AT2G36210, SNM1, AT4G06632, AT3G25495, ckl3, AT3G60660,
AT1G06840, AT2G30890, AT3G44150, AT3G50764, AT5G32630, AT2G38260, AT5G51340, AT2G05160, AT3G24508, AT3G56410, GTR1, AT2G37320, AT1G04778, AT5G15030, UGP2, AT3G07274, PRPL35, AT3G19900, TWN2, AT3G51620, GRH1, AT4G28030, AT1G76185, AT4G12090, CYP71B22,
AT1G23510, AT1G09250, PMT5, AT3G21781, AT3G18450, AT3G20460, AT1G47480, PAB2, AT1G64380, AT3G62422, AT5G22400, AT1G33230, AT1G55690, AT2G37820, ADR1, AT3G16900, AT2G35360, PFD3, AT3G10195, AT5G60280, RRA3, CNGC11, MOM, AT4G13968, AT1G53610,
PME1, AT1G13609, AT2G23834, AT5G62330, RLP44, AT2G18370, LTL1, AT3G55690, AT2G02515, LCR38, CNGC17, AT3G11405, AT1G64625, TCP16, ASL5, ZWI, AT5G27650, AT5G46080, PAPP2C, DABB1, AT1G04684, AT5G45960, PIT1, AT3G29140, AT3G25630,
AT3G51440, AT5G34847, VPS35B, PSBX, AT1G15470, AT2G21380, AT1G27890, AT5G27700, XGD1, AT5G48655, AT4G04313, AT5G55510, AT5G05598, AT1G75970, AT1G30755, AT3G58910, AT3G62280, AT5G24100, AT3G50640, AT2G17590, CYP72A14, LIP1, SAUR36, AT5G28310, AT3G28155,
AT1G30020, PTF1, AT1G03820, MORF4, TRM27, AT5G44530, SYP112, ACR10, CKX1, AT3G14880, GID1C, AT3G28880, AT5G54365, AT4G27875, AIR3, TPK1, WRKY53, KIPK, OXA1L, AT1G74800, MAC5A, AT3G62200, NAXT1, AT3G29640, HWI1,
AT1G55615, DET3, AT1G44760, AT1G52100, FRUCT5, AT5G54148, BRM, AT1G19000, AT1G66710, ATML1, AT1G27100, AT4G39280, PUP2, AT4G11810, AGD13, AT5G65305, HSF A4A, AT5G21050, AT5G38570, MEE26, CAM3, AT1G06640, AT3G18150, AT5G66390, AT3G03620,
SAC9, ELF5A-3, AT2G26240, AT3G10595, AT5G50805, AT1G45760, AT1G73350, AT2G38010, AT3G46280, MIR166e, AT2G41342, AT1G77750, AT5G46325, SAUR21, AT1G73655, AT2G23360, AT3G13980, ACX1, AT5G59050, AT5G18360, AT3G10185, MAMI, AT1G20640, AT5G38212, CYP72A7,
AT3G47670, AT3G21940, AT1G67920, AT1G48400, AT5G25102, IQD13, AT3G13830, AT3G20530, ATPMEPCRC, AT3G48630, AT5G37490, ACS, AT1G17860, AT5G25420, AT3G04250, PAL3, AT1G22040, AT4G25090, AT1G38140, CYP714A2, AT2G19160, AT5G20852, AT4G04495, AT4G08640, AT2G39420,
RHS14, RMA2, AT5G16880, AT1G30060, PUB23, APK, AT1G52710, GCS1, AT2G29030, CYP71B24, AT3G09000, AT2G36695, AT1G16225, AT2G03510, AT5G22700, HB24, CBL9, AT1G14010, AT1G01453, AT5MAT, AT2G33850, AT1G51860, AT4G20000, AT5G67510, AT4G30990,
AT3G18640, AT5G62150, AT5G48420, AT1G77280, AT2G39530, AT3G47050, EXO70F1, AT3G17750, SERK5, AT5G36260, AT3G15357, AT1G06137, AT5G56745, YLS7, AT1G69570, AT1G32120, AT4G16960, PP2-B13, AT1G14549, AT1G09390, AT3G56830, AT1G25886, BXL3, AT1G17300, AT3G57700,
AT2G14590, AT5G55560, AT1G16760, AT1G66920, SNAP29, UGT84A1, AT1G29290, AT3G48180, AT5G63930, RLP9, AT1G01115, HDG10, CYP72A8, AT3G10720, AT5G25451, AT1G76970, AT3G58960, PDV1, AT1G65200, RAV2, AT2G36410, AT1G47370, AT1G24420, AT4G33620, AT1G34320,
ATS1, AT5G10560, AT1G61360, AT1G06330, OFP16, PDF2, AT2G01250, AT1G48210, AT4G36945, PGAZAT, AT3G19120, J3, ARR4, AT5G46950, AT1G43005, AT2G37670, AT1G28930, AT4G26710, AT1G01540, AT1G03280, AT5G11560, AT3G29300, AT2G31335, PUM13, AT3G41979,
AT3G28350, AP1, AT4G16850, AT5G09760, NRPB10, AT2G41060, AT3G48830, AT1G62490, AGL13, AT4G08630, HIT3, ckl12, AT1G24388, AT3G58610, RLP23, NRPB12, AT1G14960, AT4G28940, RAP2.7, AT5G57890, AT1G29465, AT5G65320, AT1G29580, AT3G50010, AT5G42610,
AT2G42770, GL3, AT1G29660, AT5G26700, AT5G18320, AT1G09932, AT5G35205, BOP2, ASB1, AT4G07950, SUS1, AT5G52055, AT2G22620, AT4G06474, EFE, XPO1A, AT4G09490, LETM1, AT1G60420, PFK3, NSL1, AT3G33555, STT3A, ROC1, PIP2;4,
LSH10, AT4G23364, CBSX6, ATNTH1, AT5G59830, BSMT1, RHA3B, AT4G09830, AT1G28880, EMB1303, D2HGDH, AT1G28940, AT5G66900, AT5G63180, AT1G77640, AT2G25185, STZ, AT1G31390, AT4G27480, AT3G48235, AT2G36700, AT3G02590, CRK10, AT4G07825, DA1,
LCR24, AT4G02405, AT1G24148, AT3G26430, AT5G17680, AT4G29120, AT3G09490, HSFB4, MC6, DLAH, RBP47C', AT5G02090, CEF, SYP73, AT1G04330, AT5G50140, AT4G13050, AT3G58600, HAC2, mtACP2, AT1G21550, RHS19, AT2G04033, AT4G05018, AT1G79420,
SLAH4, AT1G10050, AT4G33870, AT1G27120, AT3G59455, AT1G57650, GRIK2, NAC090, F8H, AT3G14060, AT5G43040, PPC2, AT5G64541, GLR3.3, AT1G28400, AT4G14165, AT2G03955, AT1G64610, AT1G77131, NAS4, AT4G27657, AT5G37840, SUVH6, AT1G69030, AT1G53660,
AT2G16380, AT5G35760, AT5G28280, AT5G35207, NUDT22, AT3G27410, PAPS3, AT1G80690, AT4G03480, AT4G22020, WR3, CEJ1, PDIL1-2, AT2G25450, MAML-4, PRP4, AT5G23520, AT1G65010, AT3G55470, AT3G01030, PUB22, AT1G03030, AT3G24450, EIP9, RABB1a,
AT5G51680, AP2, AT1G59835, ILL6, CLE17, PPOX, LYM2, PIF4, TGA6, AT3G10950, TRM23, UGT76D1, SRO2, AT1G21651, AT4G35733, AT1G24600, HHP2, ABCB17, AT5G49990, AT1G47400, VAMP711, ABCD1, AT3G12150, AT3G02500, AT1G44191,
NRT1.8, GRI, AT1G31090, AT1G36980, AT1G02540, MIR160b, AT4G06548, BSK1, AT3G48660, CYP709B1, AT3G53840, AT3G53270, CRK36, ARP2, AT3G01331, AT2G46455, RIP4, AT1G44790, AT1G29360, OSB3, AT5G37480, AT3G13030, PSB29, AT3G57120, AT1G61710,
AT5G12040, AT5G19221, AT1G14330, NRPB2, AT1G72890, GLR1.1, ATBCAT-5, AT5G07940, MRH2, RL2, AT1G22580, AT2G14900, AT4G23540, AT1G45211, HXK1, AT3G49610, 5PTASE13, AT1G77580, AT1G51200, AT3G04980, AT2G37975, AT1G65080, AHBP-1B, AT3G21080, ACLA-1,
AT4G11170, AT5G26740, AT5G07400, AT3G58510, AT1G17010, AT1G09645, GRP17, AT4G36140, AT3G14470, NAC1, AT5G43755, TIC40, CIPK7, AT3G44370, AT2G38550, AT1G55770, VHA-A, UGT72B3, AT1G02490, AGL12, AT4G08990, AT2G31432, AT3G55590, SOT12, AT4G19460,
AT1G61260, AT1G30282, AT5G48960, AT4G07700, AT1G23170, AT5G35570, AT3G52535, COPT6, ARF6, AT3G33187, AT1G27695, AT1G13750, AT1G50450, AT1G27190, AT5G65440, ENP, AT1G54460, AT1G12130, AT4G16235, AT1G22800, ARR6, ACD2, AT4G31410, KT1, AT5G52840,
ARF10, AT5G60980, AT5G43710, AT5G39430, AT4G38550, WAKL4, ACA2, AT1G36640, AT2G18690, GolS5, PROT1, AT3G20085, CHR17, GRP2, AT2G33640, AT1G13680, AT5G46510, AT2G10530, AT3G26950, PUP15, AT4G16500, MYB39, AT5G08180, AT5G05140, AGD9,
AT1G35170, AT1G33840, AT1G32090, BGAL12, SCE1, AT1G05785, CYP722A1, AT1G56415, AT3G30740, ATX2, AT3G56370, AT2G02060, AT5G40690, AT5G08780, DFL2, AT1G27921, SSP4, WIP1, AT4G13330, TDX, AT1G68735, AT5G59680, PPK1, AT1G42350, AT5G65980,
AT5G51380, IGMT2, TPPJ, AT2G19980, BBX8, UPS3, PSF1, MYB99, CARB, AT4G31000, AUG2, AT3G47230, TRM8, AT5G43440, AT2G32030, AT5G35610, AT5G11000, AT3G04500, AAC2, NADP-ME2, AT3G04550, AT5G14410, AT1G35430, MYB25, AT5G57400,
AT5G48430, AT2G42760, MYB27, AT3G49210, AT4G01245, CXIP2, AT3G55350, AT1G42980, AT5G16170, RNR1, AT5G06330, AT5G65490, APA1, AT1G61390, AT5G03430, CYP71A12, AtMYB103, ACL, AT3G62180, SWI3C, AT1G08710, LPLAT2, AT1G67410, AT5G26760, AT5G54240,
AT1G45248, AT3G61610, RABA1b, AT5G62620, CRK2, PLDGAMMA3, CIP111, AT1G59725, AT1G69910, CCD8, AT1G53120, KCS1, HVA22C, AGL23, AT1G33475, NHL2, AT5G58720, AT5G65660, AT1G32780, GK-1, DEG7, AT1G22810, LSM6B, AT4G08380, GATA1,
NAP1;3, AT5G49920, AT5G41590, RPP8, AT1G80745, MEE44, ERF9, ZAT11, AT1G69840, AT1G76360, AT5G42050, AT5G59270, AT4G36550, AT3G42550, PDE337, SMT3, AT1G63205, AT1G66860, HRS1, AT3G48208, AT1G34330, TMAC2, AT1G30130, AT1G56120, AT5G60700,
AT4G21950, MYBL2, CHX9, MET18, AT4G16162, AT4G15545, AT5G05965, AT5G47980, AT4G08406, PCAP1, AT4G08860, CSLB01, AT1G48120, AT2G36255, IAA14, AGL33, AT4G40020, AT2G28990, AT5G05330, AT1G70400, AT1G33200, CKX7, GLR2.5, TIP4;1, AT5G18370,
AT3G52527, GLP8, AT1G74150, AT2G13469, CYP81D7, LCR17, SIS, AT1G35200, AT3G01325, AT3G55710, AT5G64850, AT2G39805, AT3G27510, HK2, AT3G53050, AT4G26830, MSH6, AT5G54062, CAM2, AT3G54100, CESA4, AT2G31820, AT1G63230, AT1G26860, AT2G05030,
PR1, PP2-B14, AT1G62840, AT1G62110, AT4G02250, AT4G11630, AT5G37130, MAPKKK5, AT1G50690, FLA15, GATA13, CHX20, PAKRP1, RABA4E, AT5G25920, AT3G59940, ACYB-2, TRM14, FEZ, QRT2, AT5G05830, AT3G32917, AT2G24300, PDIL1-6, AT4G17215,
AT3G45095, AT1G74300, WAVH2, AGL42, MTHFR2, PFL, AT5G06970, MAP2A, MIR869, AT1G52191, RCD1, AT5G45220, ATMAP65-6, AAE18, RBP45A, AT1G02990, AT2G45530, AT3G55252, AT2G44430, AT5G41420, AT3G09080, PMEAMT, AT2G01410, AT1G77890, AT1G55450,
AT4G30410, RBK2, AT3G15640, AT4G22730, AT1G14730, AT3G33130, AT2G18070, AT2G47680, AT5G36930, SOS2, AT5G18460, AT4G11410, FTSH6, AT1G23037, S6K2, AT1G17285, BASS2, AT2G03580, AT3G31051, AT5G53030, AT3G18250, AT2G41380, ASA1, AT5G38240, RAN4,
AT3G44840, ACA10, WOX4, AT1G04540, AT3G48195, NAI1, TH9, SEU, SPPL4, FC2, AT3G43220, AT3G55960, AT1G48690, AT3G25233, RGD3, TET12, AT2G16990, AT1G59910, CYP81D1, LUT2, SGT, AMT1;1, PLL1, BRG2, AT2G01580,
ASHR2, AT3G54520, ATMS1, CPK18, AT5G50190, ACR3, AT1G40104, AT1G76780, AT2G40820, LCBK2, FBW2, AT3G49930, AT4G09690, AT2G34670, RPP5, AT3G53235, AT4G36750, AT1G31370, ROT3, PLL4, AT1G80570, AT2G19010, AT1G07190, AT2G29995, AT5G62760,
AT1G04555, AT5G38600, AT1G19860, AT1G51230, PEN3, IKU2, AT5G39535, INT4, LSU2, TPPB, NPG1, ACS2, PUB29, AT2G04046, AT4G24160, AT3G12410, AT1G08750, AOP1, AT4G16355, CB5LP, AT2G39040, SEC15B, EIF4B1, AT5G59330, AT2G29920,
emb2386, AT3G24530, CYP721A1, MAG1, MS5, AT3G03670, GSR 1, AT1G47655, TBL32, ZIP8, AT5G11880, AT2G16940, AT1G08210, ENODL6, YUC2, AT3G05320, PRA1.G2, HA7, AtIPCS2, AT5G38220, MYA1, ATCTH, AT3G21100, ARI13, CKX4,
AT3G19400, AT1G58055, CPK27, AT2G34740, AT1G68940, AT5G15040, AT2G46000, AT2G10300, AT3G15130, AT3G43715, AT5G12043, P1R1, SC3, LACS3, MPK17, AT2G13690, ACT8, AT2G45120, CAX5, AT2G21480, TO2, AT5G05190, AT5G03390, CLE20, AT4G29270,
AT1G50730, GLL22, AT1G31050, DBE1, AT4G34810, AT5G38810, LPA1, ABA4, AT5G11325, KEA2, UCC2, AT1G09890, CPK17, AT4G10540, AT5G35735, CPK7, AT3G25680, AT1G22767, MBD3, EMB2423, WAK2, AT2G24240, AT4G35670, AT1G78310, AT4G24015
